# membrane protein proteolysis (GO:0033619)

Organism: Mus musculus
Source: miEAA, GO Annotations indirect mature

microRNAs (20):
- mmu-miR-666-3p
- mmu-miR-3085-3p
- mmu-miR-1896
- mmu-miR-5101
- mmu-miR-709
- mmu-miR-27a-3p
- mmu-miR-128-3p
- mmu-miR-344e-3p
- mmu-miR-27b-3p
- mmu-miR-410-3p
- mmu-miR-3087-3p
- mmu-miR-149-5p
- mmu-miR-669b-5p
- mmu-miR-3470b
- mmu-miR-703
- mmu-miR-344d-3p
- mmu-miR-1950
- mmu-miR-875-3p
- mmu-miR-298-5p
- mmu-miR-3064-5p
